microRNA set: natural killer cell degranulation (GO:0043320)
Species: Homo sapiens
Database: miEAA, GO Annotations indirect mature

microRNAs (11):
hsa-let-7e-5p, hsa-miR-1-3p, hsa-miR-206, hsa-miR-221-3p, hsa-miR-222-3p, hsa-miR-24-3p, hsa-miR-26b-5p, hsa-miR-335-5p, hsa-miR-34a-5p, hsa-miR-615-3p, hsa-miR-93-5p
